# primary angle-closure glaucoma

Organism: Homo sapiens
Source: DISEASES (Jensen lab), experiments channel; confidence from 1 to 5

An angle-closure glaucoma characterized by closure of the anterior chamber angle by an intrinsic defect such that aqueous outflow is blocked and the intraocular pressure becomes inappropriately elevated leading to optic nerve damage and visual field loss. Primary angle-closure glaucoma has symptom progressive peripheral vision loss, decreased vision, and pain, redness, and headache in acute cases. Primary angle closure glaucoma can be caused by anatomically narrow angle, defects in the trabecular meshwork, and iris abnormalities. Primary angle-closure glaucoma has a strong genetic component.

Genes annotated directly: confidence 2, TIGA (14):
EPDR1, C10orf53, NME8, PLEKHA7, SFRP4, OGDHL, RPS13, STARD3NL, COL11A1, PIK3C2A, SLC18A3, CHAT, GLIS3, OLFM3

Genes annotated directly: confidence 1, TIGA (12):
PIP5KL1, EEIG1, DPM2, ST6GALNAC4, ST18, ENG, PCMTD1, GNPNAT1, ST6GALNAC6, DDHD1, FERMT2, AK1

Identifier: DOID:1405
Synonyms: HEREDITARY GLAUCOMA, PRIMARY CLOSED-ANGLE; PCAG; primary closed-angle glaucoma
Parent terms: is a angle-closure glaucoma
